# metanephric tubule development

Organism: Mus musculus
Source: Gene Ontology annotations
Aspect: biological process
Evidence codes: IEP expression pattern; IMP mutant phenotype; ISO sequence orthology

The progression of a metanephric tubule over time, from its initial formation to the mature structure. A metanephric tubule is an epithelial tube that is part of the metanephros.

Genes annotated directly (4):
- Mtss1 (MTSS I-BAR domain containing 1): acts upstream of or within, IMP PMID:21406566
- Wnt9b (WNT family member 9B): acts upstream of or within, IMP PMID:16054034
- Sox9 (SRY (sex determining region Y)-box 9): involved in, IEP PMID:8787755
- Gdf6 (growth differentiation factor 6): acts upstream of or within positive effect, ISO (part of metanephros development) PMID:32737436

Further genes annotated to more specific terms (19):
Osr1, Wnt7b, Wnt4, Pax2, Umod, Acat1, Pkd1, Pou3f3, Aqp1, Sox8, Hes1, Slc22a6, Calb1, Pkd2, Hes5, Lgr4, Pax8, Cxcr2, Slc22a1

Identifier: GO:0072170
Parent terms: is a tube development; is a metanephric epithelium development
Child terms with annotated genes: metanephric tubule morphogenesis (11); metanephric nephron tubule development (18)
